microRNA set: chorionic trophoblast cell differentiation (GO:0060718)
Species: Mus musculus
Database: miEAA, GO Annotations indirect mature

microRNAs (13):
mmu-miR-466l-5p, mmu-miR-466d-5p, mmu-miR-344d-3p, mmu-miR-188-3p, mmu-miR-669f-3p, mmu-miR-410-3p, mmu-miR-374b-5p, mmu-miR-3091-5p, mmu-miR-344e-3p, mmu-miR-673-5p, mmu-miR-466k, mmu-miR-369-3p, mmu-miR-466i-5p
